Organism: Arabidopsis thaliana
Source: AGRIS AtRegNet (part 1 of 3)

DAP-seq targets, PMID 27203113 (7043):
PAKRP1, LAC17, UCH1, AT5G44470, AT3G13590, CLE4, PIN7, AT4G08570, RSL1, HEXO3, AT4G18670, AT1G54880, AT3G16750, AT3G25640, AT3G24700, AT1G18415, AT1G70080, ABI3, AT5G02060, PHB4, AT1G11410, BCA4, AT3G04170, FAD8, FTSH12,
RAP, OCT1, OFP4, NPGR2, AT2G13431, AT3G50800, AT5G01670, FBH3, AT2G35345, RR3, RPK1, AT5G07940, AT5G24190, AT3G51360, AT3G57830, AT4G26675, AT5G15010, AT5G12050, AT5G43660, AT3G42740, COPT3, TPS04, AGL46, AT4G09560, UGT73B3,
AT1G61050, HVT1, AT5G31092, PIS2, AT3G24080, AT5G07090, AT5G44380, AT5G06380, AT1G69572, RPL18AA, AT1G36840, SAP, AT2G30160, PC-MYB1, AT5G14700, AT3G04230, AT1G02190, MSH7, EXPB3, AT4G16920, GulLO3, AT3G60300, BRCC36A, PIRL1, BHLH101,
AT3G11370, AT1G29380, AT3G21650, CPK33, AT3G33009, CYP705A17P, HAP6, TIM9, CYP722A1, ARFB1A, CalS7, HCEF1, ACBP5, ABCB15, RFC2, AT5G19940, RACK1C_AT, AT1G21540, AT5G09430, MTO1, AT5G19165, emb1211, AT3G43826, ASL9, LBD31,
MIR426, AT4G12130, Cand6, AT2G30060, AT2G28960, RSL4, AT4G33400, EXPA12, AT3G13980, AT5G22390, UF3GT, AT5G15220, AT4G36170, PUP5, LHCB4.1, AT1G28530, GATA2, CuAO1, AT3G14480, MIOX4, FSD1, GSTU26, UMAMIT41, CARAB-AK-LYS, AT4G31020,
AT5G05830, AT1G49475, AT4G27720, PUCHI, AT5G19270, AT3G43060, SEOR1, AT1G50020, TPPG, ACS7, AT5G23110, AT1G10490, AT2G26135, STOMAGEN, AT2G15815, AT5G64855, AT5G52810, AT5G56590, AT5G25451, AT5G16880, AT1G22330, WRKY13, AT5G35010, AT3G05858, EMB3143,
ENODL12, AT5G26290, AT2G27385, AIR9, AT1G69680, AT5G25490, AT2G30985, AT4G10370, AT1G51172, AT4G30990, AT5G12920, XTH28, AT3G53840, AT3G10190, AT1G47783, AP2, AT5G41280, SYP71, EMB2421, AT1G03320, AT2G04540, CYP71A16, AT1G75090, AT3G45940, APPB1,
AT4G17660, CIPK12, AT1G19040, AT3G33572, AT3G42580, NAP1;4, GLTP3, AT4G31320, AT4G14610, SPL8, AT1G66820, AT1G61660, AT3G49210, AT1G54200, WRKY62, AT1G03920, GG1, LSH7, AT3G10986, AT1G10280, AT5G40090, AT1G23935, AT1G23580, BGAL4, TPS8,
AT5G66960, MIR169b, LON2, AT3G55590, AT1G48800, AT3G30703, MIR319b, AT3G06280, AT1G78040, AT2G42150, AT2G17280, AT3G06019, AT1G04490, AT1G74780, RLP39, AT1G28030, BAG7, MC9, AT5G33420, RPL9, AT5G56240, AT1G28002, NST1, AT5G51490, ATE1,
NUDX19, MC4, SPT, AT1G68710, TPP, APL, PYL3, RAD4, AT1G73950, SFR6, AT3G30705, AT5G56880, AT3G07540, GT72B1, AT3G43830, AT3G28900, AT5G51950, AT4G39230, AT3G01311, AT3G11460, APRL6, MSH4, RRS1, AT4G29240, PI4K GAMMA 4,
AT1G33050, AT4G01490, PUM7, FXG1, AT3G04980, AT5G55970, AT3G26483, AT1G03890, ABCG26, AT3G21210, AT1G61540, AT2G19803, AT5G54150, TSK, FUT8, DLAH, AT5G22690, AT1G72500, ORC6, AT4G08880, AT5G43870, ABCG20, AT3G08840, SETH6, AT4G11730,
PRMT7, AT3G49160, STY2, AT1G67180, AT5G10710, AT5G62440, AT3G04500, AT1G74070, AT5G04460, RFO1, DMP2, KT1, AT3G62930, c-NAD-MDH3, WAG1, AT4G17990, AT3G60520, AT1G77090, AT5G40290, AT3G50640, CYP71B28, AT2G35040, AT1G52565, NEDD1, AT5G53900,
AT4G07666, AT3G09970, AT1G33470, AT1G75000, AT1G55440, AT1G65820, AT4G35510, AT1G66235, GATA19, AT3G55570, AT2G36950, AT4G24050, AT1G70100, AT1G48640, GTR2, AT3G47341, AT2G24205, NAC060, AT3G03670, CYP78A5, AT4G09530, THO7, MRLK, AT1G19485, AT3G61290,
AT2G30560, TAF12, AT4G01245, XI-I, AT1G67540, AT5G44585, SSI2, NSP2, APR2, AT4G35905, AT3G04715, WAKL10, JRG21, AT5G38000, AT4G15470, DSPTP1, AT1G76460, PHT1;3, EXO, AT2G43500, GK-1, AT3G29050, AT5G37476, MPK12, AT4G22530,
AT5G37170, CYP71B21, AT4G27270, GH9B8, PK3, AT2G04046, MYB41, AT1G72240, AT4G32630, AT2G25482, TAF11, ATSPS4F, AT3G62710, AT4G13840, AT3G47020, SKIP2, RABG1, TRM23, AT3G49601, AT2G42690, TAR1, AT1G08440, PIRL6, PGM2, AT2G05320,
AT5G10190, AT2G19060, TRM10, SRF6, AT5G65990, ACX6, CSLC12, AT1G01471, AT5G56670, DJ1A, LFY, AT1G52750, AT2G05910, HAC5, AGP31, AT4G28960, AT1G14730, AT1G75490, AT1G67410, CCR1, AT1G61093, AT4G34550, CPL1, XRCC2, AT4G18650,
AT4G00990, RHS14, AT2G16790, AT5G61670, AT1G21560, LEW3, MIR408, CHX27, ABI4, AT1G52780, AT2G20100, AT2G39910, FACT, BUD2, AT5G40545, AT2G16690, HRS1, AT3G08000, HAI2, AT4G34065, RABA1d, AT1G15330, AT2G20625, AT4G09690, AT3G24715,
AT1G80970, AT3G47000, AT4G24160, NRPB2, PLL3, AT1G47578, AT1G48890, AT4G04690, NOV, AT5G24130, PBL1, AT3G12835, AT1G63530, RecQl3, MAP65-7, BOA, AT3G01830, AT1G42460, HSFA1D, CUL2, AT5G62200, AT3G56330, AT2G19850, sks14, WRKY33,
WRKY58, PKT3, AT4G16105, AT4G22830, SKS2, AT5G66150, AT5G17530, ABCA3, FDH, AT1G11780, NAC096, AT2G16170, GDU2, AT1G31720, AT3G56770, AT4G18530, AAS, AT4G10820, CLP2, AT1G53100, AT4G12050, AT3G09310, FAR1, GLIP3, CYP707A2,
RPA, MYB77, AT2G21720, SLAH4, PUP2, AT5G17900, AT5G59305, AT5G53360, ATYKT62, ACLA-1, AT3G02190, BXL1, AT1G23610, GSTF5, AT5G45660, HMT3, AT2G45910, NAC073, AT1G64490, AT4G36090, LSH10, AT2G17170, AT4G07507, AT5G42591, AT1G19900,
AT5G26260, AT4G26960, RBL10, AT1G27670, AT5G04270, UGE2, AT3G55890, AT4G35070, RL4, ATCHX13, LCR86, AT3G42386, CP1, AT2G04300, AT4G08868, AT3G05230, AT5G50410, AT1G07220, AT5G10560, AT5G11230, SNRK2-8, UBP1, GT18, AT5G28300, RABA1g,
AT3G28500, AT5G19930, AT4G35690, AT3G14395, YLS2, MIR858a, AT5G65250, GRF5, AT2G12935, AT2G31215, AT1G56230, AT3G53040, AT2G25120, AT3G14710, AT1G09750, AT4G35270, ALD1, NAC102, AT2G10850, AHP4, AT4G39795, AT3G42700, AT5G21080, AT2G13770, AT5G47070,
AUF1, AT3G46960, AT2G48160, AT2G29270, AT5G59100, AT4G33080, CYP76C1, VPS35B, AT1G21780, AT2G44798, Hsp70b, AT1G76280, WOX2, BCAT-2, DI21, MC6, AT4G16680, AT4G21437, GRF13, HDR, AT2G38090, WOX1, AT4G22740, AT3G45252, CBF4,
AFH1, AT5G45095, AT3G43450, AT1G64620, AT3G48790, PAP6, AT2G18860, CYSB, AT4G22190, AT4G03912, TRFL7, AT2G01913, AT5G25625, PAL3, CKL2, tny, AT1G28040, AT5G53810, AT5G52280, AT5G36002, AT1G64625, AMT1;2, LCR7, AT2G22620, CYP707A4,
AT5G02140, DAR5, COL4, AT3G45690, CESA6, GYRB1, AT5G35732, AGP27, TT4, AT1G11440, MES19, AT5G67050, AT5G57230, AT1G31270, APK2A, AT1G17830, MCM9, AT4G15930, HEC3, AT3G54780, AT2G36680, AT2G22590, MIR167a, NINJA, AT5G14510,
TIP2;3, AT4G00300, AT1G11150, AT3G25240, AT4G16580, SIP2, ROT4, AT5G10350, RHS17, AT1G30430, ERO1, AT1G26850, AT2G45750, AT5G52050, HT1, AT3G17998, CYP710A3, AT3G55720, AT5G20940, NRPB7, AT1G21695, AT3G11350, AT5G65370, FUT3, AT5G51812,
ABA3, AT3G05155, AT2G25480, VND7, AT5G67411, TCP9, PIP5K3, AT3G07200, AT3G42721, AT1G23500, AT1G52370, AT1G67850, CYP96A15, VHA-A3, AT3G05770, NAC103, KCS18, AT5G20770, AT5G67390, WRKY7, AT5G52882, NAC046, CPK32, DREB26, UGT71C4,
RPT4A, GDU3, AT2G01480, MOS1, AT2G37780, ALPHA DOX2, AT5G58820, LYK5, AT5G26350, AT5G49301, AT5G40140, AT1G23300, PTAC6, SIK1, TIM44-2, AT2G39690, PUX3, MIM, AT2G42750, RLP12, AT4G25250, AT5G37790, AT3G01085, AT2G31990, AT1G19390,
AT3G53680, PBS3, URH1, AT3G30405, AT2G38510, BARS1, AT4G07825, EBF2, HDS, AT3G61020, AT4G28840, RH39, UVR3, FAR8, AT5G28470, AT4G33560, DAZ1, AT1G67120, AGB1, AT4G36268, AT2G18690, HA4, AT5G43530, AT3G13000, CUC3,
AT5G38010, AT4G09870, AT1G69470, AT1G18265, AT4G17940, AT1G36070, AT1G35735, CBF1, FH3, POLD2, RSR4, AT3G52950, RBOHD, SETH5, AT2G07540, CBSX5, AT4G06597, FUS9, AT1G69110, AT3G18779, NAKR3, PUP8, 3xHMG-box1, AT3G54130, PUP17,
AT3G12420, NRAMP4, ABCG6, AT1G23980, AT3G42850, MYB52, AT2G35733, AT4G24025, IAA5, AT5G28760, AT2G26920, AT2G14220, AT1G69860, AT1G21730, AT2G31700, AT1G53705, AT2G15260, TED3, AT4G06637, AT3G06750, AT2G37160, ICK5, AT1G28570, LSH8, AT3G23245,
AT5G46600, AT4G26650, AT3G12930, RKL1, PMEPCRF, NGA2, EXPA4, AT3G25810, TTL3, APG1, AT3G11130, AT2G43150, AT3G22968, TAR2, LECRKA4.3, AT5G60460, AT4G05630, AT3G13432, AT5G39080, AT2G15345, AT3G12860, CYP81F2, AT5G49100, AT2G16505, CKX1,
AT5G36293, AT4G00160, AT1G77122, AT3G04760, AT1G24657, AT1G74300, AT5G25790, UBC12, SVR7, AT3G17152, TIM17-1, AT3G50690, AT4G37100, AT1G10020, AT5G46980, AT2G33630, AT5G33533, HB17, AT1G61880, AT2G07310, UGT74F2, AT5G34864, AT3G52500, AT3G52260, CTL2,
AT1G24350, AT5G07590, AT5G18390, SYP43, AT2G38600, IQD26, B ALPHA, AT5G59190, PP2-A8, AT3G49630, SULTR3;1, AT5G59690, HBI1, LCR67, AT2G31902, SIB1, NRT2.2, AT1G68980, AT1G57790, AT5G18475, GTR1, AT1G27790, VLN5, PMH1, HSP17.4,
CYCD5;1, AT3G22160, AT2G29260, DELTA-OAT, AT2G10965, CDS1, AT5G44578, WRKY8, AT1G32930, AT3G42798, PLL2, PIP3, HSPRO2, AT5G50450, AT1G07473, AT2G43310, AT4G30090, AT3G58660, BLH5, EOL2, TPPD, AT1G77030, NAC023, AT2G07640, AT3G13223,
AT5G20740, AT1G68820, WAVH2, bZIP4, AT2G07420, AT5G56350, AT1G33760, AT5G43140, RTFL3, CALS5, AT1G79950, AT2G23230, AT3G48550, AT2G34280, AT1G56640, AT4G32620, AT3G06310, XIK, AT5G39470, CYP706A6, AT5G28280, GLTP2, CHR5, DHAR1, AT1G17495,
BGLU36, AT2G37290, AT5G43820, ACT12, GLU2, CKX4, SUVH9, OPR2, DOF2, AT3G25870, AT1G49140, AT5G56190, AT1G12230, AT2G24350, AT1G07860, AT3G21945, AT5G13980, AT3G20200, AT1G49830, AT3G20395, AT1G01390, PLDP2, AIG2L, AT1G71015, QWRF9,
JMJ18, PERK3, AT5G28190, AT3G04750, AT5G51300, CAX5, AT1G36800, AT5G13410, AT3G47875, AT5G10980, KCS12, J2, AT4G14200, BR6OX2, AT2G38180, AT1G51160, MIR397b, UBP13, AT1G76240, PFD5, AT1G27120, AT3G15090, AT1G30690, MES6, AT3G58760,
AT1G31080, HK2, AT5G42850, AT2G37840, AT3G19274, CAT7, AT4G30800, AT3G61090, AT4G31460, AT2G23300, SLAH3, CKS, AT5G65380, AT1G44180, AT1G61830, AT4G15700, SRS4, CNGC1, EDA30, RALFL2, PRP3, RLF, ARPC3, AT2G28490, ERF2,
AT4G31230, AT1G61970, APG8A, STP9, AT5G66740, AT1G31040, AT3G52530, AT2G23149, DOF6, AT2G40290, AT5G61620, AT3G59695, AT3G02910, AT5G21960, RVE1, PAR1, WEE1, AT5G56865, RR13, CYP77A9, AT1G22700, AT5G23700, AT2G41750, AT1G56320, LCR72,
AT3G56340, MEE44, AT3G04840, AT1G15430, AT2G36200, SDC, AT1G11040, AT2G19790, AT5G42250, MBD1, AT4G10780, AT5G63930, MIR169a, GSK1, GRP16, ATS1, CYP707A1, AT1G28660, AT4G03500, AT3G61870, EULS3, AT1G21651, AT5G01380, AGD9, WRKY65,
AT5G25820, FLR1, AT4G22050, CRK38, AT1G78840, HIPP25, DML2, GER3, CYP705A4, SHOT1, AT3G42233, AT5G33280, ZPR3, AT1G72490, BRXL4, AT5G60000, AT2G23440, AT1G22460, AT4G38860, TMAC2, TCX2, AT2G24285, AT1G65483, CYP87A2, SLP3,
AT4G35263, AT3G49051, AT1G80500, PIN1, TPS4, UXS4, AT5G28930, AT3G25990, EBS1, AT1G70782, ACT8, RUP2, AT1G25400, GLC, AT2G38152, EMB2756, SUMO5, ALG10, RHS16, MAPKKK5, NAC083, GulLO6, POR C, AT1G25420, AT5G15948,
AT5G44360, AT3G10350, AT4G14251, AT2G29654, AGL21, AT4G13050, ZW9, HB-2, WRKY24, PHS1, DET2, AT1G16830, AT2G33890, HOL3, KUP6, PHT3;2, PME38, MIR169e, PKS2, AT2G34990, AT4G29600, CBL, AT1G04850, XTH30, AT1G49230,
AT2G39240, LHCB4.3, AT1G79510, NAC067, AT2G28540, UNE7, AT1G76380, AT1G52590, AT4G09644, STL2P, AT5G16700, RGTA2, CRK41, AT4G03816, AT1G73210, UBP6, AT5G58620, AT1G35550, AT4G03490, AT4G23432, APL3, AT1G16025, AT5G12410, CHIL, AT5G64735,
AT3G04360, AT1G19830, WAKL4, AT4G08360, AT2G01080, AT1G08735, KAT3, AT5G31752, MIOX1, AT2G28810, FRD3, NLP7, KASI, AT2G04080, AT3G44170, AT3G61826, AT1G11280, AT1G69890, HDG9, MYB30, AT3G17160, UNE17, AT1G78260, AT2G35170, AT4G24060,
AT4G04120, AT3G27900, AGD4, BLH2, AT2G02148, CDKB1;1, AT1G06030, SPIK, AT4G38480, RLP9, AT5G63225, AT1G42430, ERD1, GPX8, AT3G07830, ML5, AT1G74820, CLPP4, AOC3, AGL77, BCS1, AT5G37732, AT4G35670, AT5G66790, AT2G18890,
AT2G41451, AT5G62623, HDG1, ACBP6, MLO10, NCED2, AT5G45950, AT2G06570, MYB16, AT3G46270, AT5G33000, TUB9, AT1G62333, AT3G25013, AT4G04545, AT3G43230, PLAT1, DR4, AT5G14130, AT2G15000, AT5G23520, AT4G00810, KUP10, GDI1, TSC10B,
AT1G67148, FHIT, AT3G62180, RHA1A, CHX21, GA1, PROPEP6, MYB55, AT1G77640, AT2G34060, AT5G19060, XTH31, AT3G01322, AT4G11860, AT4G36000, AT3G17720, AT5G53940, AT5G24200, AT2G15420, AT2G46140, AT5G57035, AT4G36010, AT1G58280, AT1G76700, AT5G16610,
FRS9, AT5G49130, AT2G02620, AT2G14910, AT4G05500, AT5G58400, AT2G32179, SCRL3, AT2G46308, KCS16, AT3G13433, AT1G31274, AT1G62500, AT3G28153, AT1G27200, AT5G64552, AMT1;3, AT4G33820, AT1G79070, OSM34, PBS2, AT4G37530, KCS2, AT1G02681, RABE1b,
AT5G04170, AT5G04320, AT1G06135, AT2G24320, SUS5, AAP6, MYB70, AT1G09650, FRO2, AT3G22260, AT5G24879, AT3G18050, AT1G58235, AT2G31740, AT2G40620, AT5G06560, pPLAIIIbeta, ALDH11A3, PBRP, TEM1, AT3G07080, AT4G34630, AT3G17030, AT5G12420, AT2G47485,
CSLB02, AT4G32060, AT5G37442, BIN2, AT5G66053, BCAT-1, AT2G05635, AT3G13277, MCT1, AT1G24095, KLCR2, AT2G16380, AT5G59240, AT5G08305, AT5G65560, EXPA14, EDA36, AT5G25550, AT5G40470, AT4G19780, EME1B, AT5G38200, CPK18, 5PTase12, AT1G26911,
IAGLU, ROPGEF7, AT1G19740, AT1G78070, AT2G16330, AT2G45590, ATSPO11-1, AT1G52530, AT5G40000, GAUT2, CYP94C1, AT1G70200, LAS1, AT4G05490, HB2, GRF11, IDL3, AT3G52210, DOX1, AT1G35660, ATCOAE, RLP29, ARF6, LHB1B1, AT3G04660,
AT3G63233, AT1G70380, AT3G06520, SPL14, mSFC1, SPS2F, AT4G03410, AT1G05205, MYB9, AT1G20795, AT2G28660, AT1G55380, AT1G78500, PGL5, AT5G51670, AT5G26180, AT1G68410, AT3G20975, AT1G03545, AT3G43955, VPS41, GAMT1, AT1G49360, AT4G24480, ANNAT3,
AT4G13505, BPC2, AT3G33070, AT1G60070, AT5G60010, AT1G12211, AT4G18380, AT3G28710, AT1G26773, AT2G36895, TDX, AT3G03960, WRKY4, AT5G26090, AT5G28210, AT1G29290, G6PD6, DIS2, PID2, AT2G06090, BBM, AT4G38660, AT3G55700, LTP4, AT4G31430,
GSTT2, GSR2, ATMAP65-6, AT2G41710, AT4G05073, UBP14, AT1G36050, CHAT, AT5G18650, YSL6, AT5G07430, AT1G30240, AT2G23067, AT5G53070, AT4G29281, SYN1, MEE3, AT4G15680, sks4, AT1G16790, UBQ1, RAC6, AT1G59453, BAG6, FP3,
ASG2, AT3G01430, CDI, AT4G16748, AT2G24130, SSL2, AT2G28085, AT5G39430, AT3G33058, AT5G05600, PSD, AT1G27671, AT1G60770, BGAL1, AT5G55132, TBL7, AT4G40040, AT1G07476, AT4G10895, AT5G57170, TLP11, CAT4, AT5G25045, BPEp, LARP6c,
AT5G17980, BBX31, AT5G58900, SDG11, AT4G05497, AT2G41150, STT3B, UMAMIT9, WRKY45, PAP11, AT5G58110, AT1G72960, AT1G45230, EXPB6, RPE, AT2G26360, AT5G62627, AT2G46050, AT3G10116, VLN4, AT1G08910, U6-1, AT3G60440, ARI14, AT1G14450,
GLTP1, HIR1, MRN1, AT1G68220, AT1G79990, AT4G17100, AT1G54840, TTL1, AT3G07150, AT3G29037, AT3G09830, AT3G10300, AT4G16460, AT5G38040, ABCG11, AT3G22750, PGSIP7, AT2G45220, XERICO, EIF2, ABCB6, AT1G44120, HWS, AT3G25720, scpl30,
AT1G22800, AT5G22530, AT5G05020, CYP716A1, AT3G25630, AGD2, RS40, AT1G50690, AT3G57940, UGT78D3, PAP23, AT1G11160, AT3G45530, AT3G61690, AT1G72390, WRKY41, AT3G54940, AT1G78640, UBP5, AT2G19980, AT1G53163, CYP78A7, AT2G19200, AT3G25660, ABCA12,
RCD1, AT1G52315, GR-RBP1, AT1G14780, AT2G44670, Phox1, ATECP31, DAD2, HAC2, AT5G02850, MIR397a, PTAC12, AT3G46300, FLP1, AT2G43880, AT1G72810, AT5G33382, AT1G29041, AT3G22937, PAP16, AT3G18500, AP1, AT1G74470, AT2G03667, AT1G60783,
Nek7, AT3G53270, ACA7, AT4G36080, SNG1, AT2G29620, SR1, AT3G01300, AT5G25470, PUB23, AT1G02070, PLC1, AT3G45120, AT3G21050, SSE1, AT3G48380, AT3G08020, MURE, AT5G26150, AT5G20181, AT1G67130, AT4G01140, THAS1, MOT1, AT5G13200,
AT1G48960, AT1G34160, AT1G05240, AT1G26916, AT3G18020, MYB80, AT1G02270, AT1G02660, AT1G76010, APRR2, CPA, AT5G12850, AT2G31625, AT1G50620, AT3G14560, AT2G10589, AT1G10820, UPB1, AT3G50170, AT5G19880, AT3G43442, AT2G36040, LEA7, AT1G20750, AT1G03180,
AT1G67328, AT4G17670, AT1G71950, AT4G11450, SOB3, ALPHA-SNAP1, AT1G01880, GA20OX3, MAPKKK18, AT1G75580, AT3G05727, BGAL11, AT1G61150, PGSIP1, NRB4, PPa4, AT1G07850, AT5G06610, SAD1, AT1G78910, AT1G18120, AT5G15120, AT3G60410, MEE15, PMAT1,
AT4G12830, AT3G09960, AT4G24780, AT5G07970, AT5G36296, AT5G18370, AT1G24390, AT3G14517, AT5G62130, CYP714A1, ENODL4, ACS12, DWF4, AtMT4a, AT5G03660, AT3G50790, LTL1, AT5G46160, AT5G50290, AT3G62840, ESM1, AT1G17960, AT2G06240, AT5G13970, WRKY30,
AT1G35537, AT1G09230, LAS, AT5G13250, AT3G55300, AT1G25375, AT2G38350, CIPK3, AAE15, AT5G54920, PERK2, AT3G18790, RPL3P, AT1G03022, AT1G68700, TWD1, AT5G50910, AT3G52740, LCR12, AT2G17723, FRO3, AT1G06790, AT3G59630, AT4G25585, AT1G29240,
AT4G19860, Cand8, ICL, AT5G46170, BGLU28, NRPB3, AT3G03341, AT5G64100, WAG2, AT2G36090, RGF7, AT1G53770, AT3G45210, AT1G19550, AT3G26560, cPT8, AT1G57730, AT5G49920, CCT, AT2G42560, AT1G21528, GH9B1, AT1G55830, AT2G16225, AT1G15240,
AT3G56408, RIC10, AT5G57950, AT3G53470, PSP, AT5G46195, AT3G09280, WPP3, AT4G34360, NPQ1, AT2G07660, AT5G56980, AT4G31190, RAD23A, AT2G46940, AT1G09010, SESA3, WR3, AT5G52380, AT5G32619, FAF4, AT5G50345, DEG1, bZIP2, CRK19,
AT1G53180, AT5G07400, AT2G28060, AT2G15440, AT1G07480, AT4G16765, AT2G21385, CRK6, SCPL7, AT2G22320, BRG1, LACS8, AT2G35765, VFB1, AT1G56500, AT1G07520, AT4G32330, TT8, LPD1, AT2G01260, ABCG28, AT5G59600, ROPGEF1, LYM2, AT5G58980,
AT4G32765, AT4G22860, AT5G07625, DFL1, GA2OX8, AT3G05250, SULA, AT1G09730, AT5G22560, AT4G18282, AT4G30820, AT5G06260, ZF2, LOX5, AT1G15320, BFT, CaS, AT3G20180, AT1G30170, TLP7, AT3G19870, AT5G38380, AtSec20, NOP56, PSS1,
GLN1;5, AT4G22470, AT2G19806, AT2G22890, PRP4, AT4G23760, AT4G20880, AT3G47190, AT3G01730, AT5G64341, AT4G24320, RFC3, AT5G37910, AT4G36270, AT5G28160, AT1G09980, AT1G75388, AT3G58196, AT2G35330, AT4G10740, AT4G07944, AT1G58420, AT2G44240, HXK1, UCNL,
SEC5A, SMAP1, AT5G49040, EIR1, PUM19, AT3G26700, AT1G24130, SWEET17, GUS3, AT3G18215, AT2G17442, AT2G34655, AT2G37030, AT4G28380, bZIP58, AT3G01450, AT1G63420, TH7, AT2G41380, AT3G02790, AT4G10510, DRP5A, AT2G29830, scpl47, AT1G04680,
AT1G80530, AT5G65925, CCX4, AT1G62970, AT1G77830, AT1G35820, AT1G17360, PRK6, ILR1, AT5G51500, ATERDJ3A, AT1G20730, GH9A1, AT2G23060, WRNEXO, AT4G32470, AT4G12950, ARF2, HB51, WRKY69, AT5G52355, MES1, AT1G63590, AT5G65900, HIPP20,
ABR1, AAP4, CSLG3, EMB2766, PG1, AT2G04930, AT3G42763, AT1G56612, AT4G03876, AT2G10800, SMT3, TGG3, AT4G11930, AT2G21350, AT4G24977, AT2G24440, BLH4, M17, YLS9, AT1G52942, TPPF, FAR5, AT3G32360, CYP711A1, SDP6,
GTG2, AT1G79420, AT3G56880, AT1G73440, AT2G31945, CRF10, AT1G53200, AT5G46720, AT1G29090, AT5G17190, PAP14, AT3G56740, PSK3, AT4G23500, AT1G48780, IAA15, AT2G23673, AT3G24180, AT5G47920, AT1G24735, AT2G45610, AT3G20730, AT5G16360, AT2G39490, AT1G47606,
AT2G43890, BG1, RCK, AT4G26055, BTI1, AT4G22754, AT3G49550, AT5G45180, AT1G60010, AT3G60935, AT3G14920, AT3G57620, DREB1A, OPS, PIP1;5, AT5G62865, AGT2, GPRI1, FPF1, AT1G51670, UBC35, HA9, BSK7, AT1G67310, KNAT5,
AT2G24580, Phox3, AT3G06145, ATVPS33, AT1G54730, AT1G20520, AT2G07360, GASA5, PAT1, AT5G02910, DGR1, VIN3, AT5G63620, ACT9, EMB2423, DAZ2, LPLAT2, AT1G06990, AT2G03410, NF-YB5, AT2G07711, AT5G39980, ATG8D, AT3G32050, MIRO2,
AT1G12380, AT3G56580, AT3G32112, AT2G01900, AT3G58165, PDF1B, AT3G62160, AT2G18162, AT1G27550, AT5G53500, AT4G11642, AT1G47885, WIP3, AT3G53630, AT3G28490, PUT4, TT10, AT5G33365, AT4G17370, AGD7, AT2G32170, PAT2, UMAMIT47, AT1G29000, MBP2,
EMB2820, AT3G58630, AT1G68940, TRN2, AT4G22770, AT4G16410, AT1G75640, AT4G31350, AT5G55896, AT4G24380, TBL8, FIP2, CHX23, AT1G33612, AT3G62285, AT2G43470, ACS2, TPS11, RAV1, OXS2, AT2G35570, AT2G31218, AT5G49334, AGL20, AT1G64130,
UGT78D1, AT1G63850, AT1G33530, EXO70A3, AT3G28674, AT1G29660, ATSK12, AHL19, CRK37, RAPTOR2, CIPK22, AT1G56670, LCR48, MIZ1, AT2G21960, GH9B12, AT5G19970, AT2G39420, AT1G36580, UVR8, AT3G20015, UGT72B3, TBL33, AT5G22670, AT5G09570,
AT1G62835, SVL5, PDE337, AT2G18180, AT3G50280, AT5G57960, PUB26, AT2G39500, AT1G40470, AT3G51340, MEE56, AT4G14740, BGLU40, AT5G54030, AT4G18540, ACR7, AT2G14950, AT4G05632, GCL1, AT5G45350, EDA8, AT3G47965, ACT4, SKD1, AT2G32560,
MYA2, AtIPCS2, NIT2, AT1G54860, AT1G31990, MUM2, PUB25, AT5G55830, PRA1.E, EXPA24, AT1G33265, AT1G17430, UGT84A2, AT1G01710, SDD1, AT4G26020, AT2G11010, AT2G15800, ACA10, AT1G69190, PLA-I{gamma}1, AT3G05602, TH9, PERK15, ATPMEPCRB,
AT5G10420, AT4G05095, CRU3, NADP-ME1, NP1, NRT2.3, RR21, AT5G35020, MEE39, RWA1, SEP3, AT4G06568, AT5G39920, DAR3, CNX5, emb1579, AT5G28237, AT4G17453, scpl23, AT4G15670, AT5G64250, AT2G04360, GPX7, EMB269, AT3G48960,
RALFL3, AT1G28650, HERK2, AT5G52055, AT1G48550, AT3G56780, SCRL15, AT4G12423, AT5G31821, AT4G11385, AT1G01500, AT5G64550, AT2G06220, AT1G05280, SS2, AT3G23600, AT1G04770, MEA, ELI3-2, AT1G11950, PFK2, AT1G03010, AT5G46630, AT2G46100, AT5G30207,
DFR, AT4G36750, AT2G03460, ESL1, Tic20-II, GCR1, P4H13, SWEET10, AT5G36160, SLOMO, AT5G20840, CHLM, DABB1, NCBP, CCH, AT1G65560, AT1G78410, SP1L4, AT4G22800, AT3G57850, AT4G13780, CPK7, AT3G11415, AIL6, ESP4,
AT4G10300, AT2G30760, KCS5, AT2G19650, PHO1;H1, AT1G54650, AT1G24068, AT4G20730, AT2G26865, AT3G46570, CRC, AT4G35725, AT3G18282, ALPHA-VPE, AT5G63080, AT1G69140, AT1G06340, AT5G62080, AT3G24030, AT2G25910, AT5G02640, CCB3, GC5, ETP1, AT2G24700,
AT4G23930, AT3G10015, TIP, TFIIB, TUB8, AT3G57400, AT4G23271, FLA15, AT4G28790, AT1G78190, AT3G45020, AT5G18140, AT1G04500, SAC9, AT2G11465, MYB72, AT1G59950, AT3G29036, AT5G66180, AT2G04852, AT1G56150, AT5G07675, AT3G25950, CYP71A22, SWEET11,
iqd33, AT2G14980, AT5G12043, MT2A, AT1G08035, AT4G01590, AT4G22660, PDIL5-2, AT1G79529, NRT2.7, AT5G08695, AT5G46500, AT5G17760, AT5G67350, AT5G60630, DSEL, AT1G77910, AT5G34810, CYP71B29, AT4G29610, AT2G19000, ECB2, AT1G72870, AT3G54680, AT1G33020,
AT1G55340, AT5G41540, AT1G26800, AT1G55100, GTE8, URO, AT1G75530, AT1G23510, PLP9, TUF, AT3G29255, AT5G25615, AT3G50620, GILT, AT4G06684, SHV3, AT5G13360, AT2G19010, MIR164b, YSL4, XIE, AT1G80510, AT3G33205, AT1G30540, AT3G12590,
AT2G06045, DiT2.2, RABH1a, CKX3, MYB14, AT2G37400, AT5G48320, AT1G72340, AT1G78095, AT2G16050, AT5G53410, XLG3, AT5G17970, FAD2, RPB5E, AT4G08602, RTFL18, ZFP2, AT1G57670, PLT1, AT1G24480, PGL1, AT3G20557, AT2G23450, FMO1,
SWEET12, RHD2, AAE5, AT3G14220, AAP1, AT1G17850, BCA3, HMGB3, AT1G55280, AT3G30841, AT5G59350, ATRER1A, SLAH2, AT4G13720, AT1G47860, AT1G19230, AT2G22335, AT5G28765, AT4G09965, GH9B18, IPT8, AT4G19520, AT5G37530, AT5G02000, AT3G28010,
ZFN2, ATCSLC08, AT4G31310, AT5G18360, MAF4, AT1G06690, AT1G33290, BGLU11, AT5G35736, CSLD4, DJ1B, AT3G14120, AT3G25510, AT1G14250, AT1G04590, XTH14, RTFL13, VAMP711, AT3G32940, AT3G42180, AT1G76910, ECT7, AT1G10140, AT1G15825, AT5G50360,
KEG, AT3G47030, NAC050, SUMO3, AT2G19210, PSKR1, AT3G04010, AT4G08895, AT4G15755, KEA2, AT5G19900, RD26, PYD4, CAT6, MAT3, CWINV5, AT2G18560, AT3G61755, AT3G18930, AT1G62290, AT3G52870, AT5G38540, PAP19, MRB1, AT3G22550,
AT4G25870, AT4G02830, MDAR1, WRKY46, AT1G56030, HAT2, AT2G41790, AT4G22360, AT2G42290, AT1G28020, AT1G37036, CAX3, AT2G23100, AT5G49470, RLP32, NLM1, AT5G37540, GSL04, AT4G05145, AT4G20920, PM-ANT, AT5G22090, AT5G67340, GH9B7, AT5G43690,
TOC159, AT3G63290, AT5G65000, LEA, NRT1:2, AT1G33930, AT5G56390, LUT1, AT4G14980, AT3G16800, AT4G27020, AT5G57123, AT2G41550, RLP14, SPPL1, IPT1, CYCD3;3, AT4G12060, ATG18C, MAX2, AT3G19550, AT1G62730, RBP47C, AT4G32970, AT3G28915

Transcription factor: NIG1 (AT5G46830)
